Organism: Danio rerio
Source: Alliance of Genome Resources disease annotations
Evidence codes: IEA electronic annotation

Associated genes (1):
- eif2s3 (eukaryotic translation initiation factor 2 subunit gamma): implicated via orthology, IEA based on EIF2S3 (Hsa), GCD11 (Sce)

Disease: MEHMO syndrome
A syndromic X-linked intellectual disability characterized by severe intellectual deficit, epilepsy, microcephaly, hypogenitalism and obesity with variable occurrence of growth delay and diabetes that has material basis in hemizygous mutation in the EIF2S3 gene on chromosome Xp22.
Identifier: DOID:0060801
Synonyms: Borck type of X-linked syndromic mental retardation; EIF2S3-RELATED CONDITION; MEHMO; mental retardation, epileptic seizures, hypogonadism and hypogenitalism, microcephaly, and obesity; MRXS20; MRXS25
Parent terms: is a syndromic X-linked intellectual disability; is a X-linked recessive disease; is a microcephaly; is a epilepsy; is a hypogonadism; is a syndrome; is a obesity
